purine nucleotide import into lysosome
Macaca mulatta, Gene Ontology annotations

The directed import of purine nucleotide from the cytosol, across the lysosomal membrane, into the lysosome.

Identifier: GO:0141013
Parent terms: is a lysosomal transport; is a vacuolar transmembrane transport; is a purine-containing compound transmembrane transport
Aspect: biological process
Evidence codes: IEA electronic annotation

Genes annotated directly (1):
- SLC17A9 (solute carrier family 17 member 9): involved in, IEA
